steroid hormone biosynthetic process
Homo sapiens, Gene Ontology annotations

The chemical reactions and pathways resulting in the formation of any steroid hormone, naturally occurring substances secreted by specialized cells that affects the metabolism or behavior of other cells possessing functional receptors for the hormone.

Identifier: GO:0120178
Parent terms: is a steroid biosynthetic process
Child terms with annotated genes: C21-steroid hormone biosynthetic process (11); androgen biosynthetic process (11); estrogen biosynthetic process (12); glucocorticoid biosynthetic process (8); mineralocorticoid biosynthetic process (4)
Aspect: biological process
Evidence codes: IDA direct assay; IEA electronic annotation

Genes annotated directly (2):
- CYP11A1 (cytochrome P450 family 11 subfamily A member 1): involved in, IDA PMID:21636783
- STAR (steroidogenic acute regulatory protein): involved in, IEA

Further genes annotated to more specific terms (29):
AKR1B1, AKR1B15, CACNA1H, CYP11B1, CYP11B2, CYP17A1, CYP19A1, CYP21A2, DHRS11, FSHB, HSD17B1, HSD17B11, HSD17B12, HSD17B2, HSD17B3, HSD17B6, HSD17B7, HSD17B8, HSD3B1, HSD3B2, LHB, MED1, RDH8, SCP2, SERPINA6,
SRD5A1, SRD5A2, SRD5A3, TSPO
